Organism: Homo sapiens
Source: Enrichr library Rummagene signatures
Set type: gene sets mined from supplementary tables of open-access papers
Resource: https://rummagene.com/

Labelled up (422):
GAS7 OGFRL1 THBD COL5A1 FZD9 IL1R1 CCL3L1 BTK RGS8 B4GALNT4 DCXR IL15 CXCL12 CCL5 FBN1 NECTIN1 GNA15 ENTPD1 WDFY3 AOAH RGS18 BEX4 DTX4 SNX7 SASH1
ITGA1 NKG7 TRPM2 MICALL2 PLEK TMEM98 RNASE6 SNAI2 TRPA1 SPIRE1 PTAFR VANGL1 SOCS2 SMAD6 SPSB4 TBKBP1 DUSP18 UNC93B1 MCTP1 SLC16A7 CPE COL6A3 FSTL1 CORO2A GCNT1
ACSBG1 CSF1R HAAO PAX2 SNRPN CLEC4E SRXN1 TGFBI CD300LB PTGER3 FCRL2 CDKN1A TACSTD2 SNX9 UGT1A5 KHDC1 FUT7 COL3A1 UPP1 RNASE4 NCF1 ZBTB7B BCL11A UGT1A4 EPM2A
RHOB EMILIN2 CDS1 SIRPA DDX3Y GPC3 TIE1 MEIS1 UGT1A10 ADAM15 TRIM6 LTB4R SLC35D3 NLRC4 RAB17 RHOBTB3 CD180 SPP1 IL20RA DKK3 CCN1 TMPRSS7 KRT7 CTSF LTF
IL12A LMTK1 TTPA GATA2 ALOX5AP NUPR1 CD63 HES1 FAT1 PLAC8 IL18 GAS1 COPZ2 POLL S100A9 GUCY1A1 ATP8B4 MEF2C GCHFR NCF4 GOLM1 P2RY13 DSE SETBP1 PYGL
ABCA4 PERP IGFBP4 VSIG2 OLFML2B AK1 GGT5 CABLES1 IGFBP7 TNNI1 MPL CD160 COL4A1 EBI3 NID1 ROBO4 ZFYVE9 IFITM3 MMRN1 MUC13 CACNB2 SEMA3D CSF1 PPARG KIF17
EHD2 ITGB5 PCDH7 APOBR ANXA3 SVEP1 CXCR2 ADGRG5 TYROBP TREM1 SMAD7 PRELP GAS6 CLCF1 CFC1 LBP GCAT MLKL COL1A2 IGF2 S100A8 NCF1B CHAC1 LTBR CHN2
TBXAS1 TSPAN33 KLRD1 RSPO2 STXBP6 PLCG2 CLU TAL1 SLC24A3 CTBP2 TTYH2 CALD1 AFAP1L1 CD300LF FFAR2 MDFI METRNL HBEGF PLAU SCCPDH COX4I2 FCER1G CCL7 HHEX IRF5
SAMHD1 ATP6V0A1 BCL3 CYP1B1 TJP1 CFC1B SHISA2 GAB2 IGF2BP1 DOCK7 MMP2 TFEC IFITM1 PTGS1 P2RY2 ACOT11 RAI14 UGT1A9 RARG CD7 DNASE2 CCL3 GALR3 TPM2 LRRC25
S100A4 NES LPCAT2 SEPTIN3 NEURL3 RHOBTB1 ERG HCK GJB3 CAVIN1 GPR141 PRTN3 BCL2L14 NDN UGT1A3 KCNK12 ELANE ANXA1 RGS1 IL1R2 SYTL4 APBA2 ZEB2 MC5R BTNL9
FLT3 CEBPA TMEM119 RGS7BP RNF150 IL31RA ADAMDEC1 UGT1A8 ZBTB16 MAPK13 ARHGAP28 RTN4R HOXA9 S100A5 LIF UGT1A1 SPI1 LOX TRIM55 TRIM58 CSF3R GZMB PDGFRB HNF4A NRGN
KCTD14 LIN28B PIK3AP1 MYL4 DNMT3B RUNX2 FES CPT1B BICC1 SGSM1 ADGRL4 CXCR3 LYL1 CCDC102A COL6A2 HAVCR2 TBC1D2 SPECC1 KHDC1L CCDC80 CELA1 CD300A RND3 S1PR3 FGD2
MS4A3 UGT1A7 MGST1 LYN ARHGAP6 PDIA5 NCF1C KDM5D MMP28 ANPEP NFE2 BGN MYO1B MYCT1 AMOTL2 NLRP10 GZMH SLC67A1 B4GALT6 COL4A2 SPARC ENAH NKX2-3 SIGLEC6 CAVIN3
CD34 CCN5 NAPSA CLDN2 TNNI2 CST7 PLSCR1 HMGA2 FCGR2C IFITM2 FGL2 IER3 LCN2 ROBO1 ESM1 GBX2 RAB31 HGF IL18RAP RBFOX2 BHLHE40 FASLG CD93 B3GNT7 DUSP3
CEBPE SNURF COL6A1 CTSG RNF217 SLC22A3 KRT80 TMEM40 CX3CL1 CCL2 LYPLAL1 GAB4 CLNK MPO GCSAM THBS1 CD33 GFI1B ARL11 RAB38 APPL2 LMO1 KIT ADGRG3 ITGA2B
NCF2 HP CISH PLAUR CD244 UST BPIFC FGF3 GNAT2 CHST2 CCL18 CCL3L3 SCIN SLC26A11 AQP1 LMO2 ASNS LRRK1 AQP9 RHOD TMEM53 ITGAX HPR FN1 MYL9
FZD8 PTGER2 C3 KCNE3 WIPI1 PROCR SH3PXD2B COL5A2 ARSB FCGR2B NID2 MYADM FCRL1 SERPINH1 CLEC4D RAB3IL1 RBPMS CPA3 PTX3 COL1A1 CRTAC1 FCGR2A

Set: PMC4790111-NIHMS761377-supplement-2.xlsx-Genesets Danis Et Al1 16-DN1vsDP Up
Study: PMC4790111
